Disease: hereditary spastic paraplegia 31
Species: Homo sapiens
Database: Alliance of Genome Resources disease annotations
Description: A hereditary spastic paraplegia that has material basis in mutation in the REEP1 gene on chromosome 2p11.
Identifier: DOID:0110782
Synonyms: autosomal dominant spastic paraplegia 31; autosomal dominant spastic paraplegia type 31; SPG31
Parent terms: is a autosomal dominant disease; is a hereditary spastic paraplegia
Evidence codes: IAGP association of genotype and phenotype; IEA electronic annotation

Associated genes (6):
- REEP1 (receptor accessory protein 1): implicated, IAGP | implicated via orthology, IEA based on Reep1 (Mmu), ReepA (Dme)
- REEP2 (receptor accessory protein 2): implicated via orthology, IEA based on ReepA (Dme)
- REEP3 (receptor accessory protein 3): implicated via orthology, IEA based on ReepA (Dme)
- REEP5 (receptor accessory protein 5): implicated via orthology, IEA based on YOP1 (Sce)
- REEP4 (receptor accessory protein 4): implicated via orthology, IEA based on ReepA (Dme)
- REEP6 (receptor accessory protein 6): implicated via orthology, IEA based on YOP1 (Sce)
